Organism: Homo sapiens
Source: Human Reference Atlas ASCT+B tables
Organ: bone marrow

Gene markers (9):
- CCL5 (C-C motif chemokine ligand 5)
- CD8A (CD8 subunit alpha)
- CD8B (CD8 subunit beta)
- DUSP2 (dual specificity phosphatase 2)
- GZMH (granzyme H)
- GZMK (granzyme K)
- IL32 (interleukin 32)
- KLRG1 (killer cell lectin like receptor G1)
- TRGC2 (T cell receptor gamma constant 2)

Protein markers (5):
- CD16-
- CD19-
- CD20-
- CD3-
- CD56hi

Cell type: mature CD8 T cell, bone marrow
Located in: Bone marrow
